P2RX4 (Homo sapiens): relations recorded in curated interaction databases

P2RX4 interacts with ARMCX3 (BioGRID) [PMID 26186194]; B3GALT5 (BioGRID) [PMID 33961781]; C3orf52 (BioGRID) [PMID 33961781]; CDH5 (BioGRID/HPRD) [PMID 12088286]; COQ8B (IntAct/BioGRID) [PMID 26186194, 28514442, 33961781]; CSGALNACT2 (IntAct/BioGRID) [PMID 28514442, 33961781]; CYBC1 (IntAct/BioGRID) [PMID 26186194, 28514442, 33961781]; DNAAF6 (IntAct/BioGRID) [PMID 25416956]; DNAJC19 (IntAct/BioGRID) [PMID 26186194, 28514442, 33961781]; EIF2B1 (IntAct/BioGRID) [PMID 26186194, 28514442, 33961781]; EIF2B2 (BioGRID) [PMID 26186194, 33961781]; EIF2B3 (IntAct/BioGRID) [PMID 26186194, 28514442, 33961781]; EIF2B4 (IntAct/BioGRID) [PMID 26186194, 28514442, 33961781]; EIF2B5 (IntAct/BioGRID) [PMID 26186194, 28514442, 33961781]; EMC1 (BioGRID) [PMID 26186194, 33961781]; EMC7 (IntAct/BioGRID) [PMID 26186194, 28514442, 33961781]; FAM20B (IntAct/BioGRID) [PMID 26186194, 28514442, 33961781]; FDFT1 (BioGRID) [PMID 26186194, 33961781]; FGFR1 (BioGRID) [PMID 33961781]; GALNT1 (IntAct/BioGRID) [PMID 26186194, 28514442, 33961781]; GALNT14 (BioGRID) [PMID 33961781]; GLT8D1 (IntAct/BioGRID) [PMID 28514442]; HS2ST1 (BioGRID) [PMID 26186194]; KCNJ8 (IntAct/BioGRID) [PMID 26186194, 28514442, 33961781]; KRTAP1-1 (IntAct/BioGRID) [PMID 32296183].
P2RX4 interacts with KRTAP12-3 (IntAct/BioGRID) [PMID 32296183]; KRTAP5-9 (IntAct/BioGRID) [PMID 25416956]; LRP10 (BioGRID) [PMID 33961781]; LRRC8E (BioGRID) [PMID 33961781]; MCM2 (IntAct/BioGRID) [PMID 21988832]; MKRN2 (BioGRID) [PMID 32460013]; NBPF19 (BioGRID) [PMID 32296183]; NOTCH2NLA (IntAct/BioGRID) [PMID 25416956, 32296183]; NOTCH2NLC (IntAct) [PMID 32296183]; OPRL1 (BioGRID) [PMID 33961781]; ORC4 (IntAct/BioGRID) [PMID 28514442]; PGAP4 (BioGRID) [PMID 26186194]; PIGH (IntAct/BioGRID) [PMID 26186194, 28514442, 33961781]; PLD6 (BioGRID) [PMID 26186194]; SAAL1 (BioGRID) [PMID 26186194]; SPPL2B (IntAct/BioGRID) [PMID 28514442, 33961781]; SPTLC2 (BioGRID) [PMID 26186194]; THEM6 (BioGRID) [PMID 33961781]; TNPO3 (IntAct/BioGRID) [PMID 26186194, 28514442, 33961781]; WNT4 (IntAct/BioGRID) [PMID 21988832].